ZNF764 (zinc finger protein 764)
Homo sapiens, ChEA3 tissue library, cervix

Content: genes co-expressed with the factor in samples of this tissue

Co-expressed genes (300):
TMEM143, FBXL15, MLST8, ESS2, SIRT7, UBALD1, NT5C, SPOUT1, YDJC, HSD3B7, ETV2, TMEM198, METTL26, SNAPC4, FIZ1, RPUSD1, COMTD1, ADAT3, LRFN4, HYAL3, TMEM53, SRPK3, LTBR, NSMF, ZNF815P,
NTHL1, TRAPPC14, IRF2BP1, PPAN, FREY1, HTR1D, REPIN1, DECR2, GRIN1, RHOT2, ASPNAT, RPLP2, CHLSN, CCDC12, TPGS1, PGP, TIMM13, ZNF598, PDE6G, ZNF668, EPOP, CCNO, RHBDL1, CBARP, ALKBH4,
FASTK, MAPK7, ZBTB17, TCAP, MAP2K7, BRICD5, CTU1, ABHD8, ADM5, TMEM115, FBXL8, PLEKHJ1, NDUFAF3, B4GALT2, ABHD16B, HHEX, AKT1S1, NDUFA11, TRAPPC5, NDOR1, METRN, HDAC8, ZNF653, MRPL38, GLTPD2,
TEDC2, UNC119, RP11-80H18.3, LENG9, PPP1R35, DUS3L, METTL27, CCDC137, ATG4D, DCAF15, FSTL3, BBC3, THAP7, HNRNPCP1, AMH, FAM222A, NLGN3, CAPN15, CASTOR1, CLDN15, AC009950.1, FAM174C, TBL3, TRABD, RFNG,
ZGLP1, ZNF837, SLC25A41, BAX, MIIP, FSCN2, CCDC154, NELFA, TMEM259, RP11-618P17.4, THAP8, APRT, PRR22, CBX8, CTU2, TSR3, FZD9, LRRC61, SMIM29, ICAM5, PCSK4, LPAR5, MNX1, RP11-45M22.4, SHARPIN,
MATK, SLC25A39, WDR18, SHBG, AGFG2, TNK1, HAGHL, PDF, B4GALT7, CASKIN2, HIC2, SDHAF1, ARMC7, KB-226F1.4, PUSL1, AC009133.22, ZNF213, DPP7, NFKBIL1, ZNHIT2, FBXL6, TRMT1, PYCR1, DOHH, ZNF48,
SH2B1, TOB2, RP11-608O8.2, SSBP4, C3orf49, TMEM121B, TRPM2, GCAT, ZNF628, C19orf73, DPRXP4, STRA13, MED25, PRR7, GLI4, AP5Z1, TESMIN, USP21, PRX, MPV17L2, FAM53A, EIF2S2P5, MCRIP2, PEMT, GATA2,
TRIP6, BGLAP, KMT5C, NR2F6, MBD3, SMPD2, RP4-583P15.14, C19orf44, SSC4D, ACD, JMJD4, TEAD4, BRAT1, MRPS12, MCAT, SLC19A1, NAA80, KLHL17, HSP90AA5P, ERF, DCXR, E4F1, RP11-687F6.4, GPT, MRPS34,
DXO, TLX3, PAQR4, TIGD5, NCLN, ABCD1, HPS6, SLC25A22, ANKRD13B, PIP5KL1, ECE2, AXIN1, C10orf95, ZNF707, PRR25, SLC25A10, PKN3, SNAP47, NYAP1, EXOSC4, REXO1, CDC34, CFAP119, MYL11, TRMT2A,
DUSP8, GPS1, TMUB1, CCDC22, PIGQ, HEXD, FBXL16, PRR14, NME3, MADCAM1, INPP5E, ECSIT, RPL23AP43, TRMT61A, MRPL23, DUS1L, SOX12, ABTB2, TMEM150A, PCGF1, ADAMTSL5, NKIRAS2, RIN1, PCDH15, CDT1,
CAPN10, LSM7, AC006011.4, P3H4, PAXX, IFRD2, SPSB3, TIMM44, BORCS6, NR2C2AP, SLC33A2, PWWP2B, DHX30, GALK1, SPHK2, DALRD3, ZFPM1, GPR137, ZMYND19, RP11-120B7.1, CLUH, RPUSD4, SETD1A, RPS19BP1, RAB34,
MAFA, ROM1, ZC3H18, F12, WDR24, ILDR2, RP11-5A19.5, MRPS21, CBX2, FOXL2, NDUFB7, SMIM1, RASSF7, TUSC2, FBXW5, PLEKHH3, NTN3, SLC10A3, FUT7, RP1-169K13.3, SNAPC2, POLRMT, RP11-397E7.4, CA5BP1, ECI1
